Disease: Basophilia
Species: Homo sapiens
Database: DisGeNET, all sources
UMLS: C0702266
Class: Disease or Syndrome

Score below 0.1, mostly text-mined (12):
- ABL1 (ABL proto-oncogene 1, non-receptor tyrosine kinase)
- BCR (BCR activator of RhoGEF and GTPase)
- CALR (calreticulin)
- ETV6 (ETS variant transcription factor 6)
- GPT (glutamic--pyruvic transaminase)
- IL4 (interleukin 4)
- LCN2 (lipocalin 2)
- ACSL6 (acyl-CoA synthetase long chain family member 6)
- INVS (inversin)
- ACSL5 (acyl-CoA synthetase long chain family member 5)
- TSLP (thymic stromal lymphopoietin)
- LMLN (leishmanolysin like peptidase)
